# NONMMUG030466

Organism: Mus musculus
Source: miEAA, NPInter mature

microRNAs (29):
- mmu-miR-103-3p
- mmu-miR-107-3p
- mmu-miR-1224-5p
- mmu-miR-149-5p
- mmu-miR-151-3p
- mmu-miR-188-5p
- mmu-miR-1a-3p
- mmu-miR-206-3p
- mmu-miR-216b-5p
- mmu-miR-28a-5p
- mmu-miR-296-5p
- mmu-miR-324-5p
- mmu-miR-331-3p
- mmu-miR-342-3p
- mmu-miR-362-5p
- mmu-miR-384-3p
- mmu-miR-431-5p
- mmu-miR-488-3p
- mmu-miR-491-5p
- mmu-miR-500-3p
- mmu-miR-6349
- mmu-miR-6353
- mmu-miR-6382
- mmu-miR-670-3p
- mmu-miR-7003-5p
- mmu-miR-7061-3p
- mmu-miR-7239-3p
- mmu-miR-760-3p
- mmu-miR-802-5p
